Organism: Homo sapiens
Source: Harmonizome dataset Pathway Commons Protein-Protein Interactions
Set type: interacting protein
Association: protein-protein associations from low-throughput or high-throughput protein-protein interaction data
Measurement: association by data aggregation

Genes (62):
CD2AP FGFR1 APOA1 ELN CTR9 KCTD10 AOAH NRF1 PAPPA ADRA1B SAA4 IGLC1 PACSIN1 CDH12 TGM4 APOC1 SH3D19 LTBP4 ICAM4 KRT6A PNMA2 CAPZA2 ARMC2 CP PDPK1
TNS3 CLTC HBA2 KLK3 NUP214 ALB KIF23 FASN QTRT2 BRCA1 KRT16 SHCBP1 RACGAP1 IGHG1 SH3KBP1 FGA OR8D2 TTR IGLL1 KRT5 KRT9 TTN KRT14 SCAF1 CLINT1
KRT10 SERPIND1 SYNJ2 FN1 SLC6A9 IGKC SLC48A1 KRT7 KRT1 CLU RFX7 SETDB2

Gene set: RTKN2
rhotekin 2.  (NCBI Entrez Gene Database, 219790)
Link: http://www.ncbi.nlm.nih.gov/gene/219790
